# IRX2 (iroquois homeobox 2)

Organism: Homo sapiens
Source: ChEA3, GTEx co-expression library
Content: the 300 genes whose expression follows the factor's most closely across GTEx samples

Co-expressed genes (300):
IRX2-DT IRX5 IRX3 TFAP2C TFAP2A EPHB3 GATA3 LYPD6B IRX1 IRF6 IL20RA SDR42E1 TLCD3A POU2F3 COL17A1 PLA2G4F KRT14 TMEM45A OVOL2 OVCH2 RASSF10 CASZ1 GRHL2 TUFT1 DEGS1
RNF39 PERP KLC3 CDC42BPG NECTIN4 KLF4 KRT80 CXADR ATP6V1C2 DMKN KRT10 LINC00640 ETV3 TNFRSF19 EGFR CAMSAP3 KRT1 TP63 CASP14 DSC3 LAMC2 KRT23 CTNNBIP1 TNS4 NIPAL4
ARHGEF19 IL17RE PLA2G4E CELSR1 PPP1R13L ATP13A5 VANGL2 ABCA12 LAMA3 EDDM13 SPTSSB EFNA3 EXPH5 LGALS7 HOXC13-AS SACK1B RDH12 PKP1 KRTDAP ACVR2A LIPM BPIFC AADACL2 HS3ST6 TINCR
DSP KCNK7 SERPINB7 EFNA4 SBSN GJB3 WFDC5 KLK5 ACVR1B JUP C3orf52 ARHGEF5 SOSTDC1 IFFO2 RPLP1 LY6G6C SLC28A3 CARD14 TMPRSS13 TRIM29 ZNF750 PSAPL1 TGM5 GJB4 SDR16C5
DSC1 DLX3 TET3 KLK7 ADGRF2P THEM5 DSG1 PLPP2 RDH13 POF1B FOXN1 LAMB3 CLDN1 NKPD1 BNIPL SDR9C7 RNF227 KLK11 CLEC2A HOPX KRT77 VAV3 OTX1 GPRIN2 ALOX12B
PIK3C2G SERPINA12 ESRP1 ADGRF4 ACER1 KDF1 SERPINB5 IRX4 IL36R HELT DEGS2 TMEM87A LAMB4 IGFL2 MAP3K1 PARD6G ZNF57 LIPK IL20RB LGALSL ALOXE3 CAPNS2 SLC10A6 ANKRD35 BICD2
CARD18 VWA2 PLA2G4E-AS1 SLC39A2 CDHR1 SP6 TRIM35 MLANA DLX5 WNT3 HR CCL27 SPINT1-AS1 TFAP2B LRP4-AS1 SACK1C LINC02247 SIK1 SPINT1 SH2D3A ADAM15 LINC02570 GRB7 TRAF3IP2 GAN
IGFL3 TRPM1 CD44 CD207 SPPL3 TYR LYPD5 KRT17 ALDH3B2 CHMP4C SLC35F2 OR5P2 CYP4F22 SDC1 WNT16 RCC2 CERS3 FOXQ1 SYT8 SPTLC3 EFNA5 OR5P3 ACBD3-AS1 CALML5 COL7A1
RPS18 C2CD4D PLA2G2F SLC12A9-AS1 SACK1G BLMH APH1A CENPP DLX4 TMEM254 LINC01805 CD1A AJUBA PKP3 EPHX3 FAM110A MST1R PNLIPRP3 RORA ACAD9 STK24 GAL3ST4 EDARADD UNC93A LHFPL7
ELOVL4 BAIAP2 GPR87 ZNF440 MLIP-IT1 NHSL3 RAB27B KLF5 CWH43 GSDMA ARHGEF35 PGLYRP4 RAB14 GRHL1 LORICRIN PGAP2 LRIG3 ROCR DCT XKRX CBLC XG KLRF2 CDSN PIM3
AACS AHNAK2 NXPH4 SMARCD2 PROM2 EEF2K KPLCE ITPRID1 RAPGEFL1 ELF5 LARGE2 NR1D1 VAMP8 IL36RN GPNMB DNMBP PPFIBP2 PTPRF LTB4R2 MIR205HG PNPLA1 REEP4 IGSF3 EEF1G PLA2G3
TRPV4 CDX4 NTF4 GJB5 SACK1F FLG CRB3 VPS36 GGT6 SMAD5-AS1 ATP7A ASPRV1 WNT3A CST6 ZNF273 RPS6KB2 PRSS8 RPS12 MYCL RNH1 IL37 DAPL1 PGLYRP3 SDC4 RAB38
